Organism: Homo sapiens
Source: ChEA3 tissue library, brain
Content: genes co-expressed with the factor in samples of this tissue

Co-expressed genes (300):
ZNF638, ALPK1, CTD-2554C21.2, ZNF286A, MORC4, GADL1, RDH16, TIGD1, LDHAL6CP, BCLAF1, CYSLTR1, ASB3, FNIP1, PARP15, AKR1B15, TCF4, BIRC6, NAA25, RP11-386I23.1, ARHGAP15, ASTN2, NFIA, OLA1P3, TMEM182, CHD9,
WDPCP, SF3B1, AP002962.1, H3-3B, HTN1, EYS, RP11-484L7.2, MDM4, TMEM212, RP11-153M7.3, PHIP, RIMKLB, RP11-749H20.3, ZC3H11D, XRRA1, KCNE4, KMT2C, FAM241A, OGA, DPYSL2, ZNF292, CSNK1A1, CCNT1, TAOK1, ALG10B,
EIF4E, TOB1, RP11-1023L17.1, EPPIN, DMTF1, VPS13B, ZMYM2, MYOM3, PUS7L, SSBP2, AKAP13, AC008072.1, NFIB, PCM1, ZNF451, PATE4, GPATCH2L, ZNF91, WSB1, THRAP3, ASB4, JMJD1C, REV3L, RASEF, RFX3,
ERVW-1, SBNO1, APOL4, TRPM7, CFAP69, ZNF471, SLC22A25, BLOC1S6, ANKRD10, HTN3, AGO3, UBA6, BNIP3L, FSIP2, N4BP2L2, ADNP, MTF2, ZBTB37, ACSM2A, ABCC9, ZBTB10, HBP1, BRWD1, TMPRSS11B, CLEC4E,
TPH2, ANKRD20A19P, ZNF528, FMO5, FRK, MCTP2, SPATA6L, KLHL28, ALMS1, KLRD1, AC009060.1, BCL11B, KYNU, AL023806.1, PCMTD1, SFT2D2, LINC02898, ZC3H11A, OPHN1, FRYL, BCL11A, TMEM45A, AKT3, UGGT2, MTPAP,
THUMPD1, FER, ZNF518A, ANKRD36BP2, OPRM1, ATP10B, UGT2B28, ZSCAN30, CASP2, POLR2B, GALR1, RPAP2, DDX5, BAZ2B, FGD4, ARID2, ZNF736, CCND2, TCAF2, CREB5, ZNF460, CLN5, SNX18P3, SYNE2, LCLAT1,
CCDC125, EFCAB7, FCRL5, ALG11, RP11-453N18.1, RP11-572P18.1, UGT1A1, MMS22L, STMN1, PTBP2, LCOR, RP11-124L9.2, AL365202.1, XRCC4, PTPRG, C3orf70, REXO1L1P, KLHL24, CEP350, DDX6, ZGRF1, DELEC1, CLEC17A, ERV3-1, CDC42BPA,
TRAPPC3L, KCNH7, MIPOL1, ZNF737, TECRL, PIAS1, LRRC49, EYA3, CD180, MRPL42, GGNBP1, XAF1, KLF8, SULT1B1, ZNF562, MCOLN3, RBM5, ZNF286B, CSPG4P12, TEX35, SETD2, KDM5A, USP47, NXNL2, XRCC5,
PHKB, AGO1, KPNA5, ANKRD36, CAPS2, SNX13, NIBAN3, C4BPB, CEP192, TP53BP1, TBC1D32, CEP170, ARHGAP5, ACOT11, MPPED2, ZNF417, ATM, ANKRD36C, RP1-76C18.1, HELB, CFLAR, CTCFL, KIR3DX1, KMT2E, SUCLG2P4,
PGAP1, ST18, POTEC, NEUROD6, RBM39, TCF23, MIB1, RANBP17, EIF4EP1, EFCAB3, PLG, FOXG1, ORC4, PPP1R12A, DYNAP, NSD3, OTUD3, HACE1, FOXN2, IQCF3, C9orf72, INTU, SESN3, PCDHA4, NDST4,
ARID1B, SHISA9, CKAP5, GNAI3, USP9Y, ZFP14, RP11-526A4.1, NCKAP1L, KDM3A, DCLRE1C, SHC4, ZNF780A, B4GALNT2, STAG3L3, HECA, HSD17B2, CHP2, RP11-252A24.2, TUBA1A, ZNF644, UBXN7, EFCAB6, UBR5, RP11-33B1.1, ATP9B,
HTRA4, PKD1L2, ZNF891, ETNK1, SETBP1, CLK1, RP11-455G16.1, CCDC66, CBX5, CA5B, UTY, NAIP, RP11-568K15.1, FTO, ALG9, SHPRH, CFAP54, RP11-1070B7.3, NEDD4, PPIP5K2, PPP6R3, VNN3P, TOR1AIP2, ODR4, TNRC6B

Transcription factor: ZNF160 (zinc finger protein 160)
